Organism: Macaca mulatta
Source: Gene Ontology annotations
Aspect: cellular component
Evidence codes: IBA biological aspect of ancestor; IEA electronic annotation

Genes annotated directly (3):
- SPATA7 (spermatogenesis associated 7): is active in, IBA | located in, IEA
- NPHP4 (nephrocystin 4): located in, IEA
- RPGRIP1 (RPGR interacting protein 1): located in, IEA

GO term: photoreceptor distal connecting cilium
The distal region of the photoreceptor connecting cilium is structurally unique to the photoreceptor and is maintained by retina-specific protein, SPATA7, and its interacting partners RPGR and RPGRIP1. It is essential for photoreceptor sensory cilium stability.
Identifier: GO:0120206
Parent terms: is a cellular anatomical structure; part of photoreceptor connecting cilium
